MP_ABNORMAL_BRAIN_GLYCOGEN_LEVEL
Mus musculus, MSigDB 2026.2.Mm, Mammalian Phenotype Ontology

any anomaly in the concentration of a readily converted carbohydrate reserve in brain

Exact source: MP:0014073

Members (5):
- Agl (amylo-1,6-glucosidase, 4-alpha-glucanotransferase)
- Gaa (glucosidase, alpha, acid)
- Gbe1 (1,4-alpha-glucan branching enzyme 1)
- Hprt1 (hypoxanthine phosphoribosyltransferase 1)
- Nhlrc1 (NHL repeat containing 1)
